# HIF1A (hypoxia inducible factor 1 subunit alpha)

Organism: Homo sapiens
Source: ChEA3 tissue library, cervix
Content: genes co-expressed with the factor in samples of this tissue

Co-expressed genes (300):
ZNF658, MCC, ANXA1, PPP1CB, CHMP2B, CPNE3, WDFY1, AP3S1, ELK3, SAV1, RB1, PAK2, TMED7, LRRC8C, PTMA, PTHLH, STAM2, CDC42, PTPN12, GPR176, PI4K2B, CAPZA1, MTMR6, BCAP29, PTBP3,
MOB1A, FHOD3, ALCAM, SRP54, SLC44A1, ARF6, SNX6, SPCS3, ZNF879, ZNF354C, CAMK2N1, IL13RA2, PPP2R5E, PAFAH1B2, PRNP, SEPTIN7, TBX18, ACTR3, ZDHHC20, ZNF518B, RAB27B, PCDHAC1, KPNA3, YWHAZ, B3GNT5,
CYGB, DCUN1D1, SPTLC1, CD109, CALM1, FBXL21P, RADX, HMGB1, STEAP1, RAP2A, RAB22A, EXOC5, GRIP1, EMB, HTR7, UAP1, PCDHB6, ANXA2, SGMS2, RALB, DCK, ELOVL4, GTF2A1, RAB10, DSTN,
GCNT1, RAB14, MBOAT2, RELL1, MAPK6, VPS4B, ADAM19, DENR, CDS1, CCND2, QKI, RAB6A, SQOR, MMP1, ARL4C, NHLRC1, RAB18, HERC3, ERVMER34-1, CAB39, INPP4B, ZNF658B, PLPPR5, CRYBG1, CNTNAP3P2,
CYYR1, WIF1, PCDHA11, ARRDC4, ARPP19, EFNB2, BEX2, OSBPL8, ERO1A, GALNT3, PGAP4, FOXD1, INSYN2B, FAM3C, RBM46, SCYL2, LUZP1, ALDH1A3, STK39, SAR1A, C18orf54, STEAP1B, SFTPD, AMIGO2, SLFN5,
GJB2, AL109923.1, CGGBP1, TWSG1, ITGA6, TGFBI, C1GALT1, NAA30, BNC1, FAM111A, MAGEE1, CDH1, ARHGAP29, SERPINB5, CNTNAP3B, CORO1C, ZHX2, TMCC3, GNA13, SYPL1, RNF2, GNB4, NAA50, CAV2, SCOC,
KCNQ5, ADAM10, B3GALNT1, CAP1, GNPNAT1, GNAQ, TRAM1L1, XDH, EIF5A2, MAP9, ARL6, SLITRK6, LYPLA1, TFPI2, ZBTB38, SIRPA, EFR3A, CDC50B, RBBP8, AIDA, MAOA, VSTM2L, TOPORS, TC2N, SOX9,
RPL7AP28, NCOA4, FAM3C2P, MOB3B, TMX1, BTC, RAP1GDS1, OSBPL11, RAB38, TMOD3, FLRT3, HSD17B3, RIPPLY2, CDH3, NAA20, BNIP3P17, RP11-163O19.8, ZNF732, ABI1, NEDD1, COL17A1, CXorf49, CXorf49B, PPP1R12A, APCDD1L,
PCNP, UGCG, GSTP1, SMIM43, CHMP3, LAMP2, CNTN1, TAB2, PPP1R14C, MLF1, LAMC2, ELAVL2, CEP170, TNIK, ACTR10, PHACTR2, ASIC2, AFAP1L2, KLHL5, ARB2BP, MYO1B, RSPO4, PLS3, MATN3, TOR1AIP1,
HAS2, NETO1, BMS1P10, MMGT1, TBC1D23, TRAPPC6B, DLL1, EVA1A, GABRA5, SLC25A24, DCBLD2, SERPINB7, SOX17, QRFPR, PHEX, ANAPC13, RNF6, OVOL2, SELENOT, RMI1, CRNKL1, LNX2, C3orf38, PNLIPRP3, CD2AP,
MANEA, ANXA3, RBM18, ARHGEF35, NPBWR1, SUCO, BMP2K, KLF7, ITCH, FLRT2, ZBED2, MNAT1, ZNF878, MAPRE1, PTPN1, OR2W3, GPAT2, SERINC3, UBE2D3, SERPINB2, RPSAP52, PALM2AKAP2, TMEM230, C1orf116, MYH16,
KRT6A, MMD, SPIN1, STEAP2, STYX, SNX18, PCDHGC5, BEX1, ANXA8, ARFIP1, ACTR2, RPS26P4, BMAL2, SOX30, FST, PCDHGC3, PSEN1, YWHAB, ESX1, CGB8, FUT8, ACTBL2, DNAJC3, CTCFL, LRRC63
